microRNA set: regulation of hematopoietic stem cell differentiation (GO:1902036)
Species: Homo sapiens
Database: miEAA, GO Annotations indirect mature

microRNAs (178):
hsa-let-7b-5p, hsa-let-7e-5p, hsa-miR-1-3p, hsa-miR-101-5p, hsa-miR-106b-5p, hsa-miR-1233-5p, hsa-miR-1236-3p, hsa-miR-124-3p, hsa-miR-1252-3p, hsa-miR-1252-5p, hsa-miR-125b-5p, hsa-miR-127-5p, hsa-miR-128-3p, hsa-miR-149-5p, hsa-miR-1537-5p, hsa-miR-155-5p, hsa-miR-15b-5p, hsa-miR-17-3p, hsa-miR-17-5p, hsa-miR-185-3p, hsa-miR-18a-3p, hsa-miR-1908-5p, hsa-miR-1913, hsa-miR-1915-3p, hsa-miR-202-5p,
hsa-miR-203a-3p, hsa-miR-20a-5p, hsa-miR-20b-5p, hsa-miR-214-5p, hsa-miR-216a-3p, hsa-miR-218-5p, hsa-miR-221-5p, hsa-miR-2276-5p, hsa-miR-26b-5p, hsa-miR-27a-3p, hsa-miR-27b-3p, hsa-miR-298, hsa-miR-29a-3p, hsa-miR-302c-5p, hsa-miR-30a-5p, hsa-miR-3127-3p, hsa-miR-3143, hsa-miR-3173-3p, hsa-miR-3175, hsa-miR-3183, hsa-miR-3184-5p, hsa-miR-3189-5p, hsa-miR-32-5p, hsa-miR-320a-3p, hsa-miR-324-3p,
hsa-miR-33a-3p, hsa-miR-342-3p, hsa-miR-34a-5p, hsa-miR-34b-3p, hsa-miR-3606-3p, hsa-miR-361-5p, hsa-miR-3614-5p, hsa-miR-3621, hsa-miR-3622b-5p, hsa-miR-3646, hsa-miR-3664-3p, hsa-miR-3681-3p, hsa-miR-375-3p, hsa-miR-3929, hsa-miR-423-5p, hsa-miR-4252, hsa-miR-4282, hsa-miR-4300, hsa-miR-4418, hsa-miR-4433a-3p, hsa-miR-4446-5p, hsa-miR-4478, hsa-miR-4492, hsa-miR-4498, hsa-miR-4508,
hsa-miR-4511, hsa-miR-455-3p, hsa-miR-4649-3p, hsa-miR-4652-3p, hsa-miR-4695-5p, hsa-miR-4698, hsa-miR-4701-5p, hsa-miR-4716-3p, hsa-miR-4718, hsa-miR-4720-5p, hsa-miR-4722-5p, hsa-miR-4723-3p, hsa-miR-4723-5p, hsa-miR-4743-3p, hsa-miR-4755-5p, hsa-miR-4758-3p, hsa-miR-4762-5p, hsa-miR-4768-3p, hsa-miR-4769-3p, hsa-miR-4779, hsa-miR-4781-5p, hsa-miR-4799-3p, hsa-miR-484, hsa-miR-485-5p, hsa-miR-495-5p,
hsa-miR-4999-5p, hsa-miR-5001-5p, hsa-miR-5003-3p, hsa-miR-5006-3p, hsa-miR-5008-5p, hsa-miR-505-3p, hsa-miR-509-3-5p, hsa-miR-509-5p, hsa-miR-510-5p, hsa-miR-513a-3p, hsa-miR-513c-3p, hsa-miR-5195-5p, hsa-miR-5196-3p, hsa-miR-519d-3p, hsa-miR-541-5p, hsa-miR-543, hsa-miR-548av-3p, hsa-miR-548b-3p, hsa-miR-548g-3p, hsa-miR-5586-5p, hsa-miR-5588-5p, hsa-miR-5591-5p, hsa-miR-5698, hsa-miR-5699-5p, hsa-miR-574-5p,
hsa-miR-583, hsa-miR-588, hsa-miR-6090, hsa-miR-615-3p, hsa-miR-642a-5p, hsa-miR-6500-3p, hsa-miR-6515-3p, hsa-miR-663a, hsa-miR-665, hsa-miR-6726-5p, hsa-miR-6756-3p, hsa-miR-676-5p, hsa-miR-6764-5p, hsa-miR-6769b-3p, hsa-miR-6778-5p, hsa-miR-6787-5p, hsa-miR-6794-5p, hsa-miR-6796-3p, hsa-miR-6798-5p, hsa-miR-6802-5p, hsa-miR-6808-5p, hsa-miR-6815-5p, hsa-miR-6825-5p, hsa-miR-6827-5p, hsa-miR-6832-3p,
hsa-miR-6846-3p, hsa-miR-6865-5p, hsa-miR-6867-5p, hsa-miR-6870-5p, hsa-miR-6878-5p, hsa-miR-6884-5p, hsa-miR-6890-3p, hsa-miR-6891-5p, hsa-miR-6892-3p, hsa-miR-6893-5p, hsa-miR-7106-5p, hsa-miR-7111-5p, hsa-miR-7158-5p, hsa-miR-7160-5p, hsa-miR-744-5p, hsa-miR-760, hsa-miR-762, hsa-miR-765, hsa-miR-766-3p, hsa-miR-7854-3p, hsa-miR-8063, hsa-miR-8068, hsa-miR-8073, hsa-miR-877-5p, hsa-miR-920,
hsa-miR-93-5p, hsa-miR-940, hsa-miR-942-3p
